Term: ICD10:G529
Species: Homo sapiens
Database: DISEASES (Jensen lab), knowledge channel; confidence from 1 to 5

Genes annotated directly: confidence 5, MedlinePlus (8):
- CHN1 (chimerin 1)
- FRMD7 (FERM domain containing 7)
- KIF21A (kinesin family member 21A)
- MAFB (MAF bZIP transcription factor B)
- OPA3 (outer mitochondrial membrane lipid metabolism regulator OPA3)
- PHOX2A (paired like homeobox 2A)
- TUBB2B (tubulin beta 2B class IIb)
- TUBB3 (tubulin beta 3 class III)

Genes annotated directly: confidence 4, UniProtKB-KW (9):
- MT-CYB (mitochondrially encoded cytochrome b)
- PRICKLE3 (prickle planar cell polarity protein 3)
- MT-ND5 (mitochondrially encoded NADH dehydrogenase 5)
- MT-ATP6 (mitochondrially encoded ATP synthase 6)
- DNAJC30 (DnaJ heat shock protein family (Hsp40) member C30)
- MT-CO3 (mitochondrially encoded cytochrome c oxidase III)
- MT-ND2 (mitochondrially encoded NADH dehydrogenase 2)
- NDUFS2 (NADH:ubiquinone oxidoreductase core subunit S2)
- MT-CO1 (mitochondrially encoded cytochrome c oxidase I)

Genes annotated directly: confidence 5, MedlinePlus | confidence 4, UniProtKB-KW (4):
- MT-ND4 (mitochondrially encoded NADH dehydrogenase 4)
- MT-ND1 (mitochondrially encoded NADH dehydrogenase 1)
- MT-ND6 (mitochondrially encoded NADH dehydrogenase 6)
- MT-ND4L (mitochondrially encoded NADH 4L dehydrogenase)
